Kinase: MINK1 (misshapen like kinase 1)
Species: Homo sapiens
Database: KEA3, Cheng.PPI library
Content: binding partners compiled by Cheng and colleagues

Interacting proteins (15):
- ABI1 (abl interactor 1)
- ACTA2 (actin alpha 2, smooth muscle)
- CALM1 (calmodulin 1)
- CASKIN1 (CASK interacting protein 1)
- KIFAP3 (kinesin associated protein 3)
- MAP1B (microtubule associated protein 1B)
- NCK1 (NCK adaptor protein 1)
- NEDD4L (NEDD4 like E3 ubiquitin protein ligase)
- NEFM (neurofilament medium chain)
- PKP4 (plakophilin 4)
- RAP2A (RAP2A, member of RAS oncogene family)
- SPTBN2 (spectrin beta, non-erythrocytic 2)
- TUBA1B (tubulin alpha 1b)
- YWHAB (tyrosine 3-monooxygenase/tryptophan 5-monooxygenase activation protein beta)
- YWHAZ (tyrosine 3-monooxygenase/tryptophan 5-monooxygenase activation protein zeta)
